# VITAMIN A COMPOUND

Organism: Homo sapiens
Source: Harmonizome dataset DGIdb Drug Targets 2026
Set type: drug
Association: protein-drug associations by data aggregation and curation
Measurement: association by data aggregation

Genes (17):
RBP3, UMOD, ALDH1A2, SCD, THBS1, TAT, GJA1, RPS19, TNFRSF8, GSR, TG, LDLR, TGM2, PLAU, CFTR, BAX, VDR

Link: https://dgidb.org/results?searchType=drug&searchTerms=VITAMIN A COMPOUND
